Cell type: Germinal center, Lymph node
Species: Mus musculus
Database: singleCellBase
Papers: Remodeling of light and dark zone follicular dendritic cells governs germinal center responses
Tissue: Lymph node

Markers, PMID 32424359 (16):
- Akt1 (Akt serine/threonine kinase 1)
- Mki67 (antigen identified by monoclonal antibody Ki 67)
- Irf4 (interferon regulatory factor 4)
- Bcl2l11 (BCL2 like 11)
- Cd83 (CD83 antigen)
- Aicda (activation-induced cytidine deaminase)
- Bach2 (BTB and CNC homology, basic leucine zipper transcription factor 2)
- Foxo1 (forkhead box O1)
- Rela (Rela proto-oncogene, NFKB subunit)
- Cxcr4 (C-X-C motif chemokine receptor 4)
- Nfkbia (nuclear factor of kappa light polypeptide gene enhancer in B cells inhibitor, alpha)
- Fos (Fos proto-oncogene, AP-1 transcription factor subunit)
- Cd86 (CD86 antigen)
- Bcl6 (B cell leukemia/lymphoma 6)
- Myc (Myc proto-oncogene, bHLH transcription factor)
- Ezh2 (enhancer of zeste 2 polycomb repressive complex 2 subunit)
